GO term: DNA 5-methylcytosine dioxygenase activity
Species: Canis lupus familiaris
Database: Gene Ontology annotations
Description: Catalysis of the reaction: 5-methylcytosine (5mC) in DNA + 2-oxoglutarate + O2 = 5-hydroxymethylcytosine (5hmC) in DNA + succinate + CO2. This reaction is the first step in the removal of cytosine methylated on position 5 in double-stranded DNA. This activity can iteratively oxidize 5hmC to 5-formylcytosine (5fC) and to 5-carboxylcytosine (5caC).
Identifier: GO:0070579
Parent terms: is a 2-oxoglutarate-dependent dioxygenase activity; is a catalytic activity, acting on DNA
Aspect: molecular function
Evidence codes: IBA biological aspect of ancestor; IEA electronic annotation

Genes annotated directly (3):
- TET1 (tet methylcytosine dioxygenase 1): enables, IEA; IBA
- TET2 (tet methylcytosine dioxygenase 2): enables, IEA; IBA
- TET3 (tet methylcytosine dioxygenase 3): enables, IEA; IBA
